parakeratosis
Mus musculus, Mouse Genome Informatics, Mammalian Phenotype annotations of single-gene genotypes

thickening of the stratum corneum of the epidermis (hyperkeratosis) with nucleated keratinocytes retained in this layer

Identifier: MP:0003427
Synonyms: parakeratotic hyperkeratosis
Parent terms: is a hyperkeratosis

Genes whose perturbation gives this phenotype (26):
- Abca12 (ATP-binding cassette, sub-family A member 12): Abca12<tm1Lex>/Abca12<tm1Lex> PMID:18957418; Abca12<smsk>/Abca12<smsk> PMID:27551807
- Card14 (caspase recruitment domain family, member 14): Card14<em9Lutzy>/Card14<+> PMID:29689250; Card14<em1Maak>/Card14<em1Maak> PMID:39159782
- Cdsn (corneodesmosin): Cdsn<tm1Mmat>/Cdsn<tm1Mmat> PMID:18436651
- Chuk (conserved helix-loop-helix ubiquitous kinase): Chuk<tm1Aki>/Chuk<tm1Aki> PMID:10195895
- Dsc1 (desmocollin 1): Dsc1<tm1Dga>/Dsc1<tm1Dga> PMID:11714727
- Dsg4 (desmoglein 4): Dsg4<lah-J>/Dsg4<lah-J> PMID:10839719
- exf (exfoliative): exf/exf PMID:131843
- Foxp3 (forkhead box P3): Foxp3<sf>/Y PMID:2053595
- Ikbkg (inhibitor of kappaB kinase gamma): Ikbkg<tm1Mka>/Ikbkg<+> PMID:10911991; Ikbkg<tm1Mpa>/Ikbkg<+> PMID:10911992; Ikbkg<tm1.1Dwat>/Ikbkg<+> PMID:23871670
- Il1rn (interleukin 1 receptor antagonist): Il1rn<tm1Nick>/Il1rn<tm1Nick> PMID:15086551
- Itgb2 (integrin beta 2): Itgb2<tm1Bay>/Itgb2<tm1Bay> PMID:8700894; Itgb2<tm1Bay>/Itgb2<tm2Bay> PMID:12819024
- Jag2 (jagged 2): Jag2<sm>/Jag2<sm>
- Klf4 (Kruppel-like transcription factor 4 (gut)): Klf4<tm1Efu>/Klf4<tm1Efu> PMID:10431239
- Krt76 (keratin 76): Krt76<tm1a(KOMP)Wtsi>/Krt76<tm1a(KOMP)Wtsi> PMID:25340873
- Lrig1 (leucine-rich repeats and immunoglobulin-like domains 1): Lrig1<tm1Ita>/Lrig1<tm1Ita> PMID:12067728
- Mpzl3 (myelin protein zero-like 3): Mpzl3<tm1(KOMP)Mbp>/Mpzl3<tm1(KOMP)Mbp> PMID:24531688
- Nfkbiz (nuclear factor of kappa light polypeptide gene enhancer in B cells inhibitor, zeta): Nfkbiz<tm1Mamo>/Nfkbiz<tm1Mamo> PMID:15491998
- Pkp3 (plakophilin 3): Pkp3<tm1.1Fvr>/Pkp3<tm1.1Fvr> PMID:18079750
- Ripk4 (receptor-interacting serine-threonine kinase 4): Ripk4<tm1Pmh>/Ripk4<tm1Pmh> PMID:12194825
- Sav1 (salvador family WW domain containing 1): Sav1<tm1Dlim>/Sav1<tm1Dlim> PMID:18369314
- Scd1 (stearoyl-Coenzyme A desaturase 1): Scd1<ab-2J>/Scd1<ab-2J> PMID:10854228
- seb (seborrheic dermatitis): seb/seb PMID:2961926
- Sharpin (SHANK-associated RH domain interacting protein): Sharpin<cpdm>/Sharpin<cpdm> PMID:8362989
- Slc27a4 (solute carrier family 27 (fatty acid transporter), member 4): Slc27a4<tm1.1Wsr>/Slc27a4<tm1.1Wsr> PMID:16354193; Slc27a4<tm1.1Wsr>/Slc27a4<tm1.1Wsr> PMID:12821645
- Spink5 (serine peptidase inhibitor, Kazal type 5): Spink5<tm1Hov>/Spink5<tm1Hov> PMID:15619623
- Ttc7 (tetratricopeptide repeat domain 7): Ttc7<fsn>/Ttc7<fsn>; Ttc7<fsn-Jic>/Ttc7<fsn-Jic> PMID:16093647
